Organism: Homo sapiens
Source: miEAA, miRTarBase mature

microRNAs (102):
hsa-miR-106a-3p, hsa-miR-1207-5p, hsa-miR-122-5p, hsa-miR-1226-5p, hsa-miR-1249-5p, hsa-miR-1260b, hsa-miR-130a-3p, hsa-miR-130b-3p, hsa-miR-185-5p, hsa-miR-18a-3p, hsa-miR-1909-3p, hsa-miR-198, hsa-miR-218-5p, hsa-miR-24-3p, hsa-miR-2682-5p, hsa-miR-301a-3p, hsa-miR-301b-3p, hsa-miR-30c-5p, hsa-miR-31-5p, hsa-miR-3135b, hsa-miR-324-3p, hsa-miR-342-5p, hsa-miR-34a-5p, hsa-miR-34b-5p, hsa-miR-34c-5p,
hsa-miR-3616-3p, hsa-miR-3617-5p, hsa-miR-3652, hsa-miR-3666, hsa-miR-3688-5p, hsa-miR-3714, hsa-miR-3912-5p, hsa-miR-421, hsa-miR-4284, hsa-miR-4287, hsa-miR-4292, hsa-miR-4295, hsa-miR-4308, hsa-miR-4430, hsa-miR-4436b-3p, hsa-miR-4469, hsa-miR-4470, hsa-miR-449a, hsa-miR-449b-5p, hsa-miR-449c-5p, hsa-miR-4510, hsa-miR-4519, hsa-miR-4534, hsa-miR-454-3p, hsa-miR-4540,
hsa-miR-4632-5p, hsa-miR-4634, hsa-miR-4645-5p, hsa-miR-4673, hsa-miR-4685-3p, hsa-miR-4708-3p, hsa-miR-4709-5p, hsa-miR-4710, hsa-miR-4721, hsa-miR-4763-3p, hsa-miR-484, hsa-miR-504-3p, hsa-miR-548c-3p, hsa-miR-548u, hsa-miR-5693, hsa-miR-6127, hsa-miR-6129, hsa-miR-6130, hsa-miR-6133, hsa-miR-641, hsa-miR-6514-5p, hsa-miR-652-3p, hsa-miR-6721-5p, hsa-miR-6722-3p, hsa-miR-6735-5p,
hsa-miR-6760-5p, hsa-miR-6782-5p, hsa-miR-6791-5p, hsa-miR-6795-3p, hsa-miR-6797-5p, hsa-miR-6809-5p, hsa-miR-6812-3p, hsa-miR-6817-3p, hsa-miR-6826-3p, hsa-miR-6838-3p, hsa-miR-6838-5p, hsa-miR-6845-3p, hsa-miR-6867-3p, hsa-miR-6873-3p, hsa-miR-6879-5p, hsa-miR-6887-3p, hsa-miR-6892-3p, hsa-miR-7110-3p, hsa-miR-7112-5p, hsa-miR-7113-3p, hsa-miR-7158-5p, hsa-miR-7161-5p, hsa-miR-7843-5p, hsa-miR-8057, hsa-miR-8082,
hsa-miR-92a-3p, hsa-miR-99a-5p

microRNA set: NFE2L1
